GO term: tRNA (m1A) methyltransferase complex
Species: Candida tropicalis MYA-3404
Database: Gene Ontology annotations
Description: A protein complex involved in the catalysis of the formation of the modified nucleotide 1-methyladenosine (m1A) in tRNA. In yeast, it is a heterotetramer of two subunits, Gcd10p and Gcd14p, while in bacteria and archaea it is a homotetramer.
Identifier: GO:0031515
Parent terms: is a tRNA methyltransferase complex
Aspect: cellular component
Evidence codes: IEA electronic annotation

Genes annotated directly (1):
- CTRG_05956 (tRNA 1-methyladenosine methyltransferase subunit): part of, IEA
